# PMC4577901 F3

Organism: Homo sapiens
Source: Enrichr library PFOCR Pathways 2023
Set type: genes read from a pathway figure of a published paper
Resource: https://pfocr.wikipathways.org/

Genes (12):
JUN, SAA1, CXCL2, CREB1, FOS, CXCL1, FOXL2, NFKBIZ, PTPRD, IRF3, SAA2, CEBPB

Study: PMC4577901
